Organism: Mycobacterium tuberculosis H37Rv
Source: iModulonDB, dataset modulome
Method: independent component analysis of an RNA expression compendium
Expression variance explained: 0.11%

Member genes:
- Rv1706A: hypothetical protein
- vapC18 (Rv2546): ribonuclease VapC18 [Function unknown]

iModulon: SG_2 iModulon
Function: Single Gene iModulon 2
Category: Single Gene
Overlap with the known regulon: precision 0%, recall 0%
